# Elevated expression in Retinal ganglion cells (cell type)

Organism: Homo sapiens
Source: Human Protein Atlas

Genes (591):
- NEFL: (cell type enhanced, 92.7 nCPM)
- KY: (cell type enhanced, 38.6 nCPM)
- ENSG00000255432: (cell type enhanced, 11.6 nCPM)
- KCNIP4: (cell type enhanced, 2456.7 nCPM)
- CCDC92B: (cell type enhanced, 15.5 nCPM)
- EBF3: (cell type enhanced, 123.6 nCPM)
- DUS2: (cell type enhanced, 46.4 nCPM)
- TFAP2D: (group enriched, 15.5 nCPM)
- LRRTM1: (cell type enhanced, 15.5 nCPM)
- OR52N2: (cell type enhanced, 3.9 nCPM)
- CDH7: (cell type enhanced, 135.2 nCPM)
- GPR12: (cell type enhanced, 15.5 nCPM)
- PLCB1: (cell type enhanced, 1560.6 nCPM)
- HDAC9: (cell type enhanced, 1031.4 nCPM)
- ANKS1B: (cell type enhanced, 772.6 nCPM)
- TMEM114: (cell type enhanced, 3.9 nCPM)
- HSF2BP: (cell type enhanced, 23.2 nCPM)
- ANKUB1: (cell type enhanced, 305.2 nCPM)
- KREMEN2: (cell type enhanced, 7.7 nCPM)
- ELAVL2 (ELAV like RNA binding protein 2): (cell type enhanced, 251.1 nCPM)
- TMEM169: (cell type enhanced, 19.3 nCPM)
- LSS: (cell type enhanced, 154.5 nCPM)
- CD163L1: (cell type enhanced, 69.5 nCPM)
- FAM219A: (cell type enhanced, 100.4 nCPM)
- SPTAN1 (spectrin alpha, non-erythrocytic 1): (cell type enhanced, 567.8 nCPM)
- NCR3LG1: (cell type enhanced, 50.2 nCPM)
- NUTM2D: (group enriched, 3.9 nCPM)
- CDKL2: (cell type enhanced, 81.1 nCPM)
- DOK5: (cell type enhanced, 108.2 nCPM)
- ST8SIA2: (cell type enhanced, 3.9 nCPM)
- DYNC1H1: (cell type enhanced, 591.0 nCPM)
- B4GALT6: (cell type enhanced, 154.5 nCPM)
- OR10A2: (cell type enhanced, 3.9 nCPM)
- PRKG1: (cell type enhanced, 2707.8 nCPM)
- APBA1: (cell type enhanced, 216.3 nCPM)
- DNM1: (cell type enhanced, 394.0 nCPM)
- MAPK8IP3: (cell type enhanced, 239.5 nCPM)
- SANBR: (cell type enhanced, 227.9 nCPM)
- ANO4: (cell type enhanced, 251.1 nCPM)
- CDH10: (cell type enhanced, 96.6 nCPM)
- ZFHX3: (cell type enhanced, 1734.4 nCPM)
- VPS9D1: (cell type enhanced, 100.4 nCPM)
- SPDYE10: (cell type enhanced, 23.2 nCPM)
- SVOP: (cell type enhanced, 42.5 nCPM)
- ABCB8: (cell type enhanced, 77.3 nCPM)
- FGF8: (cell type enhanced, 3.9 nCPM)
- DISP3 (dispatched RND transporter family member 3): (cell type enhanced, 54.1 nCPM)
- DPYSL5 (dihydropyrimidinase like 5): (cell type enhanced, 127.5 nCPM)
- HAGHL: (cell type enhanced, 50.2 nCPM)
- ENSG00000268465: (cell type enhanced, 7.7 nCPM)
- PTPRD (protein tyrosine phosphatase receptor type D): (cell type enhanced, 1004.3 nCPM)
- PCDH9: (cell type enhanced, 3001.4 nCPM)
- MROH1: (cell type enhanced, 189.3 nCPM)
- ZNF511-PRAP1: (cell type enhanced, 30.9 nCPM)
- ADD2: (cell type enhanced, 231.8 nCPM)
- CAMK2B: (cell type enhanced, 108.2 nCPM)
- ITGAL: (cell type enhanced, 57.9 nCPM)
- POU6F2: (cell type enhanced, 239.5 nCPM)
- NTRK3: (cell type enhanced, 274.3 nCPM)
- KCNJ9: (cell type enhanced, 3.9 nCPM)
- EPHA5: (cell type enhanced, 258.8 nCPM)
- RAP1GAP2 (RAP1 GTPase activating protein 2): (cell type enhanced, 633.5 nCPM)
- ENSG00000266202: (cell type enhanced, 30.9 nCPM)
- PRICKLE1: (cell type enhanced, 413.3 nCPM)
- B4GALNT1: (cell type enhanced, 7.7 nCPM)
- FSTL4: (cell type enhanced, 189.3 nCPM)
- DPP6: (cell type enhanced, 2244.3 nCPM)
- REEP1: (cell type enhanced, 123.6 nCPM)
- CADM3: (cell type enhanced, 42.5 nCPM)
- ENTPD3: (cell type enhanced, 77.3 nCPM)
- NMNAT2: (cell type enhanced, 312.9 nCPM)
- GPR82: (cell type enhanced, 19.3 nCPM)
- KIF1A: (cell type enhanced, 181.6 nCPM)
- ENSG00000267952: (cell type enhanced, 3.9 nCPM)
- IGFL2: (cell type enhanced, 3.9 nCPM)
- LRP1B: (cell type enhanced, 2078.2 nCPM)
- RTL1 (retrotransposon Gag like 1): (cell type enhanced, 27.0 nCPM)
- SLC22A13: (cell type enhanced, 3.9 nCPM)
- PCP4L1 (Purkinje cell protein 4 like 1): (cell type enhanced, 30.9 nCPM)
- ENSG00000260371: (cell type enhanced, 23.2 nCPM)
- LYG1: (cell type enhanced, 15.5 nCPM)
- PM20D1: (cell type enhanced, 50.2 nCPM)
- LRRC36 (leucine rich repeat containing 36): (cell type enhanced, 85.0 nCPM)
- MCF2: (cell type enhanced, 42.5 nCPM)
- FMN1: (cell type enhanced, 332.2 nCPM)
- SIAH3: (cell type enhanced, 23.2 nCPM)
- C1QL3: (cell type enhanced, 7.7 nCPM)
- ONECUT1: (cell type enhanced, 100.4 nCPM)
- ZSCAN22: (cell type enhanced, 7.7 nCPM)
- EPHB1: (cell type enhanced, 96.6 nCPM)
- ABHD12B (abhydrolase domain containing 12B): (cell type enhanced, 30.9 nCPM)
- ITIH4: (cell type enhanced, 15.5 nCPM)
- ADCY8: (cell type enhanced, 224.0 nCPM)
- SLC24A5: (cell type enhanced, 30.9 nCPM)
- GRIK5: (cell type enhanced, 42.5 nCPM)
- CPT1C: (cell type enhanced, 54.1 nCPM)
- VSNL1: (cell type enhanced, 85.0 nCPM)
- ENSG00000285283: (group enriched, 30.9 nCPM)
- HRH4: (cell type enhanced, 3.9 nCPM)
- SLC4A10: (cell type enhanced, 231.8 nCPM)
- MARCHF11: (cell type enhanced, 305.2 nCPM)
- SHANK1: (cell type enhanced, 38.6 nCPM)
- CRTAC1: (cell type enhanced, 88.8 nCPM)
- SEZ6: (cell type enhanced, 50.2 nCPM)
- CNTNAP2: (cell type enhanced, 1324.9 nCPM)
- OR56A3: (cell type enhanced, 3.9 nCPM)
- KCNC1: (cell type enhanced, 108.2 nCPM)
- EDIL3: (cell type enhanced, 301.3 nCPM)
- GUCY2D: (cell type enhanced, 15.5 nCPM)
- PDZD7: (cell type enhanced, 38.6 nCPM)
- IGFL4: (cell type enhanced, 15.5 nCPM)
- GLRB (glycine receptor beta): (cell type enhanced, 50.2 nCPM)
- GLRA2: (cell type enhanced, 69.5 nCPM)
- ENOX1: (cell type enhanced, 378.6 nCPM)
- PRELID3A (PRELI domain containing 3A): (cell type enhanced, 30.9 nCPM)
- OSBPL6: (cell type enhanced, 359.2 nCPM)
- PRR5-ARHGAP8: (cell type enhanced, 15.5 nCPM)
- RNF157: (cell type enhanced, 189.3 nCPM)
- CAMK1G: (cell type enhanced, 7.7 nCPM)
- BICDL1: (cell type enhanced, 332.2 nCPM)
- RFX8: (cell type enhanced, 38.6 nCPM)
- THSD1: (cell type enhanced, 46.4 nCPM)
- CLCN2: (cell type enhanced, 23.2 nCPM)
- TRPM2: (cell type enhanced, 108.2 nCPM)
- ANKS6: (cell type enhanced, 69.5 nCPM)
- GDAP1L1: (cell type enhanced, 50.2 nCPM)
- FZD9: (cell type enhanced, 3.9 nCPM)
- OR2M3: (cell type enhanced, 3.9 nCPM)
- SYT3: (cell type enhanced, 7.7 nCPM)
- TSPOAP1: (cell type enhanced, 85.0 nCPM)
- TSPAN9: (cell type enhanced, 235.6 nCPM)
- HMGCS1: (cell type enhanced, 498.3 nCPM)
- ROBO2: (cell type enhanced, 3970.9 nCPM)
- KIAA1614: (cell type enhanced, 34.8 nCPM)
- UNC45A: (cell type enhanced, 123.6 nCPM)
- OLFM3: (cell type enhanced, 96.6 nCPM)
- UAP1L1: (cell type enhanced, 19.3 nCPM)
- HSPA12A: (cell type enhanced, 312.9 nCPM)
- REEP2: (cell type enhanced, 46.4 nCPM)
- CLEC18B (C-type lectin domain family 18 member B): (cell type enhanced, 7.7 nCPM)
- EPB41L3: (cell type enhanced, 591.0 nCPM)
- GSG1L: (cell type enhanced, 46.4 nCPM)
- RGS11 (regulator of G protein signaling 11): (cell type enhanced, 81.1 nCPM)
- KRTAP5-11 (keratin associated protein 5-11): (cell type enhanced, 3.9 nCPM)
- LHFPL4: (cell type enhanced, 92.7 nCPM)
- ALDH1L2: (cell type enhanced, 46.4 nCPM)
- RPS6KL1 (ribosomal protein S6 kinase like 1): (cell type enhanced, 54.1 nCPM)
- GGT7: (cell type enhanced, 158.4 nCPM)
- ENSG00000272980: (cell type enhanced, 19.3 nCPM)
- OR2T12: (cell type enhanced, 7.7 nCPM)
- DNER: (cell type enhanced, 197.0 nCPM)
- P2RX6 (purinergic receptor P2X 6): (cell type enhanced, 27.0 nCPM)
- TAC4: (cell type enhanced, 19.3 nCPM)
- S100G: (cell type enhanced, 3.9 nCPM)
- GRIN1: (group enriched, 88.8 nCPM)
- SORCS1: (cell type enhanced, 320.6 nCPM)
- TPRX1 (tetrapeptide repeat homeobox 1): (cell type enhanced, 3.9 nCPM)
- DUXB: (cell type enhanced, 3.9 nCPM)
- ZFYVE28: (cell type enhanced, 224.0 nCPM)
- ZDHHC22: (cell type enhanced, 7.7 nCPM)
- CDH12: (cell type enhanced, 378.6 nCPM)
- ADAM23: (cell type enhanced, 502.2 nCPM)
- CHRM5: (cell type enhanced, 42.5 nCPM)
- RNFT2: (cell type enhanced, 46.4 nCPM)
- JAKMIP2: (cell type enhanced, 367.0 nCPM)
- ZNF425: (cell type enhanced, 46.4 nCPM)
- ATCAY: (cell type enhanced, 135.2 nCPM)
- DCDC1: (cell type enhanced, 861.4 nCPM)
- FGF9: (cell type enhanced, 96.6 nCPM)
- ENSG00000284776: (cell type enhanced, 3.9 nCPM)
- LRRC4C (leucine rich repeat containing 4C): (cell type enhanced, 1143.4 nCPM)
- ANKRD24: (cell type enhanced, 42.5 nCPM)
- ELFN1: (cell type enhanced, 23.2 nCPM)
- TENM4: (cell type enhanced, 788.0 nCPM)
- PNMA3 (PNMA family member 3): (cell type enhanced, 15.5 nCPM)
- ZBTB7C: (cell type enhanced, 409.5 nCPM)
- EBF1: (cell type enhanced, 1039.1 nCPM)
- TTC7B: (cell type enhanced, 347.7 nCPM)
- DEFB131B: (cell type enhanced, 7.7 nCPM)
- GRID2IP: (cell type enhanced, 19.3 nCPM)
- RGS7BP: (cell type enhanced, 127.5 nCPM)
- KAZN: (cell type enhanced, 2221.1 nCPM)
- HS3ST2: (cell type enhanced, 46.4 nCPM)
- GLMN: (cell type enhanced, 173.8 nCPM)
- TMEM63C: (cell type enhanced, 34.8 nCPM)
- TENM2: (cell type enhanced, 1672.6 nCPM)
- KYAT1: (cell type enhanced, 7.7 nCPM)
- ENSG00000260272: (cell type enhanced, 7.7 nCPM)
- WDR17 (WD repeat domain 17): (cell type enhanced, 139.1 nCPM)
- OPCML: (cell type enhanced, 888.4 nCPM)
- SYT2: (cell type enhanced, 100.4 nCPM)
- POU4F1: (cell type enhanced, 3.9 nCPM)
- ZIM2: (cell type enhanced, 54.1 nCPM)
- TFAP2E: (cell type enhanced, 27.0 nCPM)
- KHDRBS2 (KH RNA binding domain containing, signal transduction associated 2): (cell type enhanced, 274.3 nCPM)
- WNT16: (cell type enhanced, 3.9 nCPM)
- ATRNL1: (cell type enhanced, 733.9 nCPM)
- RAB11FIP5: (cell type enhanced, 57.9 nCPM)
- RIMS4: (cell type enhanced, 23.2 nCPM)
- BEAN1: (cell type enhanced, 108.2 nCPM)
- AKR1E2: (cell type enhanced, 50.2 nCPM)
- SLC5A4: (cell type enhanced, 7.7 nCPM)
- SV2C (synaptic vesicle glycoprotein 2C): (cell type enhanced, 231.8 nCPM)
- TTBK1: (cell type enhanced, 15.5 nCPM)
- REDIC1: (cell type enhanced, 77.3 nCPM)
- KLHL1: (cell type enhanced, 158.4 nCPM)
- VWC2: (cell type enhanced, 517.6 nCPM)
- BUB1B: (cell type enhanced, 23.2 nCPM)
- CHRNB3: (cell type enhanced, 69.5 nCPM)
- SPOCK2: (cell type enhanced, 112.0 nCPM)
- DLGAP3: (cell type enhanced, 30.9 nCPM)
- UNC5D: (cell type enhanced, 706.9 nCPM)
- CYP27B1: (cell type enhanced, 3.9 nCPM)
- SNAP25: (cell type enhanced, 521.5 nCPM)
- ASCL4: (cell type enhanced, 3.9 nCPM)
- FADS2: (cell type enhanced, 115.9 nCPM)
- SLC6A17: (cell type enhanced, 27.0 nCPM)
- TECTA: (cell type enhanced, 11.6 nCPM)
- HCN1: (cell type enhanced, 1155.0 nCPM)
- CAV3: (cell type enhanced, 34.8 nCPM)
- HIPK4: (cell type enhanced, 27.0 nCPM)
- PTCHD4: (cell type enhanced, 355.4 nCPM)
- HRH3: (cell type enhanced, 15.5 nCPM)
- MAP1B: (cell type enhanced, 838.2 nCPM)
- ENSG00000285382: (cell type enhanced, 34.8 nCPM)
- ZNF385D: (cell type enhanced, 907.8 nCPM)
- LLGL1: (cell type enhanced, 3.9 nCPM)
- SYNGR3: (cell type enhanced, 11.6 nCPM)
- DMBX1 (diencephalon/mesencephalon homeobox 1): (cell type enhanced, 3.9 nCPM)
- RHBDL3: (cell type enhanced, 262.7 nCPM)
- EPHA6: (group enriched, 668.3 nCPM)
- CRMP1: (cell type enhanced, 119.7 nCPM)
- SMCO2 (single-pass membrane protein with coiled-coil domains 2): (cell type enhanced, 7.7 nCPM)
- ENSG00000269590: (cell type enhanced, 3.9 nCPM)
- SPOCK3: (cell type enhanced, 405.6 nCPM)
- C16orf96: (cell type enhanced, 15.5 nCPM)
- TMEM145: (cell type enhanced, 57.9 nCPM)
- TRPC3: (cell type enhanced, 96.6 nCPM)
- ENSG00000273291: (cell type enhanced, 15.5 nCPM)
- JPH4: (cell type enhanced, 96.6 nCPM)
- GRM1: (cell type enhanced, 131.3 nCPM)
- SLC4A4 (solute carrier family 4 member 4): (cell type enhanced, 691.4 nCPM)
- NKAIN1: (cell type enhanced, 27.0 nCPM)
- SEZ6L2: (cell type enhanced, 127.5 nCPM)
- BEND6 (BEN domain containing 6): (cell type enhanced, 73.4 nCPM)
- SH3GL2: (cell type enhanced, 170.0 nCPM)
- RALYL: (cell type enhanced, 1402.2 nCPM)
- EFR3B: (cell type enhanced, 239.5 nCPM)
- GRIN2A: (cell type enhanced, 386.3 nCPM)
- SV2B (synaptic vesicle glycoprotein 2B): (cell type enhanced, 173.8 nCPM)
- IL7: (cell type enhanced, 177.7 nCPM)
- PAX6: (cell type enhanced, 220.2 nCPM)
- C4orf50: (cell type enhanced, 46.4 nCPM)
- HS6ST3: (cell type enhanced, 1317.2 nCPM)
- IGSF9B: (cell type enhanced, 204.7 nCPM)
- HSF5: (cell type enhanced, 27.0 nCPM)
- DYNC1I1: (cell type enhanced, 475.1 nCPM)
- CHKB: (cell type enhanced, 15.5 nCPM)
- MTMR7: (cell type enhanced, 127.5 nCPM)
- SNTG1: (cell type enhanced, 436.5 nCPM)
- RIT2: (group enriched, 231.8 nCPM)
- CDH18: (cell type enhanced, 668.3 nCPM)
- NPAS4: (cell type enhanced, 7.7 nCPM)
- RNF175 (ring finger protein 175): (cell type enhanced, 50.2 nCPM)
- GPR156: (cell type enhanced, 30.9 nCPM)
- NLRP8 (NLR family pyrin domain containing 8): (cell type enhanced, 3.9 nCPM)
- SCN4B: (cell type enhanced, 23.2 nCPM)
- UNC13A: (cell type enhanced, 193.1 nCPM)
- ZMAT4: (cell type enhanced, 448.1 nCPM)
- CLVS1: (cell type enhanced, 69.5 nCPM)
- CHST8 (carbohydrate sulfotransferase 8): (cell type enhanced, 123.6 nCPM)
- FRRS1L: (cell type enhanced, 115.9 nCPM)
- ISL1: (cell type enhanced, 34.8 nCPM)
- UBE2O: (cell type enhanced, 193.1 nCPM)
- ASPN: (cell type enhanced, 57.9 nCPM)
- TMEM276 (transmembrane protein 276): (cell type enhanced, 3.9 nCPM)
- CPLX1: (cell type enhanced, 150.6 nCPM)
- IQSEC1: (cell type enhanced, 397.9 nCPM)
- SLC17A6: (group enriched, 77.3 nCPM)
- NKPD1 (NTPase KAP family P-loop domain containing 1): (cell type enhanced, 7.7 nCPM)
- SYT1: (cell type enhanced, 1344.2 nCPM)
- LINC02218: (group enriched, 11.6 nCPM)
- ZFR2: (cell type enhanced, 69.5 nCPM)
- NEFM: (cell type enhanced, 135.2 nCPM)
- MAPK8IP2: (cell type enhanced, 23.2 nCPM)
- CLSTN2: (cell type enhanced, 301.3 nCPM)
- GABRB3: (cell type enhanced, 316.7 nCPM)
- ENSG00000267561: (cell type enhanced, 3.9 nCPM)
- SCN1B: (cell type enhanced, 50.2 nCPM)
- CYP4Z1: (cell type enhanced, 15.5 nCPM)
- NHLH2: (cell type enhanced, 3.9 nCPM)
- RBFOX1: (cell type enhanced, 3692.8 nCPM)
- CNNM1: (cell type enhanced, 46.4 nCPM)
- GRM4: (cell type enhanced, 38.6 nCPM)
- L1CAM: (cell type enhanced, 34.8 nCPM)
- RGS7: (cell type enhanced, 548.5 nCPM)
- LPCAT4: (cell type enhanced, 77.3 nCPM)
- CPNE9 (copine family member 9): (cell type enhanced, 11.6 nCPM)
- OR51I2: (cell type enhanced, 3.9 nCPM)
- METTL21C: (cell type enhanced, 7.7 nCPM)
- HSF4: (cell type enhanced, 42.5 nCPM)
- TRANK1 (tetratricopeptide repeat and ankyrin repeat containing 1): (cell type enhanced, 127.5 nCPM)
- PACSIN1: (group enriched, 54.1 nCPM)
- RAB33A (RAB33A, member RAS oncogene family): (cell type enhanced, 15.5 nCPM)
- GRIK4 (glutamate ionotropic receptor kainate type subunit 4): (cell type enhanced, 96.6 nCPM)
- KHDC1: (cell type enhanced, 88.8 nCPM)
- KIF5A: (cell type enhanced, 104.3 nCPM)
- ENSG00000285868: (cell type enhanced, 42.5 nCPM)
- AKAIN1: (cell type enhanced, 3.9 nCPM)
- BLACAT1: (group enriched, 3.9 nCPM)
- SCN9A: (cell type enhanced, 146.8 nCPM)
- MAP4K4: (cell type enhanced, 1054.5 nCPM)
- GRK4: (cell type enhanced, 173.8 nCPM)
- STX1B: (cell type enhanced, 23.2 nCPM)
- CLEC4F: (cell type enhanced, 7.7 nCPM)
- INPP5J: (cell type enhanced, 42.5 nCPM)
- NTM: (cell type enhanced, 1019.8 nCPM)
- SOX11: (cell type enhanced, 3.9 nCPM)
- LRRC7: (cell type enhanced, 312.9 nCPM)
- RPS10-NUDT3: (cell type enhanced, 23.2 nCPM)
- CTNND2: (cell type enhanced, 726.2 nCPM)
- GOLGA6L9: (cell type enhanced, 3.9 nCPM)
- SEMA6B: (cell type enhanced, 34.8 nCPM)
- ASTN2: (cell type enhanced, 1193.6 nCPM)
- ASB16: (cell type enhanced, 15.5 nCPM)
- KCNT1: (cell type enhanced, 11.6 nCPM)
- GAS2: (cell type enhanced, 173.8 nCPM)
- CASKIN1: (cell type enhanced, 65.7 nCPM)
- KLHL34: (cell type enhanced, 11.6 nCPM)
- CLVS2: (cell type enhanced, 123.6 nCPM)
- TMPRSS15: (cell type enhanced, 7.7 nCPM)
- LRTM1: (cell type enhanced, 85.0 nCPM)
- SNAP91: (cell type enhanced, 339.9 nCPM)
- EPHA3 (EPH receptor A3): (cell type enhanced, 81.1 nCPM)
- PCBP3: (cell type enhanced, 633.5 nCPM)
- TSPYL6: (cell type enhanced, 3.9 nCPM)
- EPHX4: (cell type enhanced, 23.2 nCPM)
- RIPPLY2: (cell type enhanced, 15.5 nCPM)
- SYN2: (cell type enhanced, 726.2 nCPM)
- INSRR: (cell type enhanced, 19.3 nCPM)
- SEMA3A: (cell type enhanced, 320.6 nCPM)
- KCTD8: (cell type enhanced, 289.7 nCPM)
- SAMD3: (cell type enhanced, 220.2 nCPM)
- ACTL6B: (group enriched, 42.5 nCPM)
- ZNF157: (cell type enhanced, 7.7 nCPM)
- RSKR: (cell type enhanced, 7.7 nCPM)
- CDH4: (cell type enhanced, 92.7 nCPM)
- AKAP12: (cell type enhanced, 571.7 nCPM)
- STMN4: (cell type enhanced, 34.8 nCPM)
- RASGRF1: (cell type enhanced, 38.6 nCPM)
- MDGA2: (cell type enhanced, 1104.8 nCPM)
- FABP9: (cell type enhanced, 3.9 nCPM)
- CHURC1-FNTB: (cell type enhanced, 69.5 nCPM)
- GRIN2B: (cell type enhanced, 104.3 nCPM)
- CACNG5: (group enriched, 104.3 nCPM)
- SYN3: (cell type enhanced, 1286.3 nCPM)
- RAB39A (RAB39A, member RAS oncogene family): (cell type enhanced, 38.6 nCPM)
- SCNN1D: (cell type enhanced, 11.6 nCPM)
- ZAN: (cell type enhanced, 11.6 nCPM)
- TRPC7: (cell type enhanced, 50.2 nCPM)
- PPFIA2: (cell type enhanced, 459.7 nCPM)
- MTUS2: (cell type enhanced, 529.2 nCPM)
- LRRC52: (cell type enhanced, 15.5 nCPM)
- GABBR2: (cell type enhanced, 77.3 nCPM)
- GRIA4: (cell type enhanced, 718.5 nCPM)
- LANCL3: (cell type enhanced, 42.5 nCPM)
- CLEC18C: (cell type enhanced, 3.9 nCPM)
- OR2M2: (cell type enhanced, 3.9 nCPM)
- PLET1: (cell type enhanced, 34.8 nCPM)
- FAM131B: (cell type enhanced, 3.9 nCPM)
- SERPINB9: (cell type enhanced, 359.2 nCPM)
- TMEM229A: (cell type enhanced, 3.9 nCPM)
- MSH4: (cell type enhanced, 23.2 nCPM)
- KANK4 (KN motif and ankyrin repeat domains 4): (cell type enhanced, 42.5 nCPM)
- RAP1GAP: (cell type enhanced, 92.7 nCPM)
- NMUR2: (cell type enhanced, 3.9 nCPM)
- HMGCR: (cell type enhanced, 197.0 nCPM)
- KCNN1: (cell type enhanced, 15.5 nCPM)
- RIMS2: (cell type enhanced, 1456.3 nCPM)
- ERC2: (cell type enhanced, 397.9 nCPM)
- TLL1: (cell type enhanced, 301.3 nCPM)
- HRNR: (cell type enhanced, 3.9 nCPM)
- CACNA2D3: (cell type enhanced, 544.7 nCPM)
- CLDN34: (group enriched, 3.9 nCPM)
- SLC25A16 (solute carrier family 25 member 16): (cell type enhanced, 185.4 nCPM)
- SCN2B: (cell type enhanced, 15.5 nCPM)
- PFKFB4: (cell type enhanced, 65.7 nCPM)
- ENSG00000267335: (cell type enhanced, 3.9 nCPM)
- NALF1: (cell type enhanced, 2387.2 nCPM)
- MKRN2OS: (cell type enhanced, 54.1 nCPM)
- TXK: (cell type enhanced, 154.5 nCPM)
- SLC35F4: (cell type enhanced, 115.9 nCPM)
- NRN1 (neuritin 1): (cell type enhanced, 73.4 nCPM)
- CLTCL1: (cell type enhanced, 239.5 nCPM)
- SPTBN4: (cell type enhanced, 536.9 nCPM)
- SPDYE12: (cell type enhanced, 11.6 nCPM)
- ADAM22: (cell type enhanced, 270.4 nCPM)
- RXRG: (cell type enhanced, 54.1 nCPM)
- FRS3: (cell type enhanced, 19.3 nCPM)
- CNTN1 (contactin 1): (cell type enhanced, 548.5 nCPM)
- DDC: (cell type enhanced, 11.6 nCPM)
- PRUNE2 (prune homolog 2 with BCH domain): (cell type enhanced, 1135.7 nCPM)
- VWA5B2 (von Willebrand factor A domain containing 5B2): (cell type enhanced, 38.6 nCPM)
- FOXD1: (cell type enhanced, 7.7 nCPM)
- TANC1: (cell type enhanced, 857.5 nCPM)
- TANGO2: (cell type enhanced, 123.6 nCPM)
- CHD5: (cell type enhanced, 50.2 nCPM)
- CACNG2: (cell type enhanced, 108.2 nCPM)
- SRRM4 (serine/arginine repetitive matrix 4): (cell type enhanced, 231.8 nCPM)
- OR2L13: (cell type enhanced, 3.9 nCPM)
- ARSG: (cell type enhanced, 108.2 nCPM)
- EIF4E1B: (cell type enhanced, 27.0 nCPM)
- CSDC2: (cell type enhanced, 57.9 nCPM)
- GPR153 (G protein-coupled receptor 153): (cell type enhanced, 30.9 nCPM)
- OR2M4: (cell type enhanced, 11.6 nCPM)
- ENSG00000285471: (cell type enhanced, 3.9 nCPM)
- DLGAP1: (cell type enhanced, 1483.3 nCPM)
- MARK1: (cell type enhanced, 274.3 nCPM)
- VAX2: (cell type enhanced, 19.3 nCPM)
- DOCK3: (cell type enhanced, 579.4 nCPM)
- OMD: (cell type enhanced, 65.7 nCPM)
- FRMD5: (cell type enhanced, 795.7 nCPM)
- UGT3A2: (cell type enhanced, 3.9 nCPM)
- SRRM3: (cell type enhanced, 421.0 nCPM)
- MAST1: (cell type enhanced, 193.1 nCPM)
- ITGAD: (cell type enhanced, 11.6 nCPM)
- FN3K: (cell type enhanced, 88.8 nCPM)
- PPFIA3: (cell type enhanced, 54.1 nCPM)
- KBTBD4: (cell type enhanced, 3.9 nCPM)
- AACS: (cell type enhanced, 170.0 nCPM)
- MCMDC2: (cell type enhanced, 27.0 nCPM)
- RIMKLA: (cell type enhanced, 42.5 nCPM)
- HS3ST5: (cell type enhanced, 150.6 nCPM)
- STRC: (cell type enhanced, 11.6 nCPM)
- PPP2R2C: (cell type enhanced, 208.6 nCPM)
- KCNH7: (cell type enhanced, 154.5 nCPM)
- GLYATL2: (cell type enhanced, 50.2 nCPM)
- FAM161B: (cell type enhanced, 34.8 nCPM)
- EML1: (cell type enhanced, 146.8 nCPM)
- CNTNAP1: (cell type enhanced, 65.7 nCPM)
- LRP3: (cell type enhanced, 38.6 nCPM)
- CDC25B: (cell type enhanced, 65.7 nCPM)
- CAMTA1: (cell type enhanced, 1035.2 nCPM)
- MROH8: (cell type enhanced, 96.6 nCPM)
- ADCY3: (cell type enhanced, 158.4 nCPM)
- KRT28: (group enriched, 3.9 nCPM)
- CPHXL: (cell type enhanced, 19.3 nCPM)
- ANK2: (cell type enhanced, 2151.6 nCPM)
- CACNA1A: (cell type enhanced, 544.7 nCPM)
- CLEC20A: (cell type enhanced, 27.0 nCPM)
- ANK1: (cell type enhanced, 502.2 nCPM)
- GPR149 (G protein-coupled receptor 149): (cell type enhanced, 50.2 nCPM)
- OR2L2: (cell type enhanced, 7.7 nCPM)
- ELAVL3 (ELAV like RNA binding protein 3): (group enriched, 112.0 nCPM)
- FSD1: (cell type enhanced, 15.5 nCPM)
- CAMKK1: (cell type enhanced, 73.4 nCPM)
- IL1RAPL2: (cell type enhanced, 266.5 nCPM)
- TMEM163: (cell type enhanced, 536.9 nCPM)
- SPDYE1: (cell type enhanced, 57.9 nCPM)
- CDK5R2: (cell type enhanced, 11.6 nCPM)
- SLC6A15: (cell type enhanced, 65.7 nCPM)
- TBX5: (cell type enhanced, 38.6 nCPM)
- GALNTL6: (cell type enhanced, 1008.2 nCPM)
- DSCAM (DS cell adhesion molecule): (cell type enhanced, 3109.5 nCPM)
- CTNNA2 (catenin alpha 2): (cell type enhanced, 1263.1 nCPM)
- LRRC14B: (group enriched, 11.6 nCPM)
- INSM2: (cell type enhanced, 3.9 nCPM)
- ATP13A2 (ATPase cation transporting 13A2): (cell type enhanced, 96.6 nCPM)
- FRMD4A: (cell type enhanced, 1147.2 nCPM)
- ST8SIA1: (cell type enhanced, 146.8 nCPM)
- HCN2: (cell type enhanced, 57.9 nCPM)
- OR4D1: (cell type enhanced, 3.9 nCPM)
- KIF3C: (cell type enhanced, 243.4 nCPM)
- CORO2B: (cell type enhanced, 173.8 nCPM)
- OR2L5 (olfactory receptor family 2 subfamily L member 5): (cell type enhanced, 3.9 nCPM)
- SPDYE5: (cell type enhanced, 30.9 nCPM)
- DPF1: (cell type enhanced, 19.3 nCPM)
- SCN8A: (cell type enhanced, 166.1 nCPM)
- CACNA1B: (cell type enhanced, 641.2 nCPM)
- HECW2: (cell type enhanced, 301.3 nCPM)
- RELN: (cell type enhanced, 220.2 nCPM)
- VEGFD: (cell type enhanced, 19.3 nCPM)
- RPEL1: (cell type enhanced, 7.7 nCPM)
- ATP8A2: (cell type enhanced, 969.6 nCPM)
- INA: (cell type enhanced, 42.5 nCPM)
- STMN2: (cell type enhanced, 104.3 nCPM)
- MANEAL: (cell type enhanced, 19.3 nCPM)
- GALNT17: (cell type enhanced, 417.2 nCPM)
- NRG1: (cell type enhanced, 2008.6 nCPM)
- RUNDC3B (RUN domain containing 3B): (cell type enhanced, 220.2 nCPM)
- GPR158: (cell type enhanced, 262.7 nCPM)
- LGI2: (cell type enhanced, 15.5 nCPM)
- ACSM4: (cell type enhanced, 19.3 nCPM)
- KCNC2: (cell type enhanced, 1158.8 nCPM)
- ENSG00000283765: (group enriched, 3.9 nCPM)
- RAB37: (cell type enhanced, 146.8 nCPM)
- PTK7: (cell type enhanced, 139.1 nCPM)
- POU4F2: (cell type enriched, 15.5 nCPM)
- CLEC2L: (cell type enhanced, 146.8 nCPM)
- GRIN2C: (cell type enhanced, 23.2 nCPM)
- TAFA5: (cell type enhanced, 154.5 nCPM)
- AMPH: (cell type enhanced, 177.7 nCPM)
- OR2L3: (cell type enhanced, 27.0 nCPM)
- CLN6: (cell type enhanced, 7.7 nCPM)
- ACHE: (cell type enhanced, 42.5 nCPM)
- HTR1B: (cell type enhanced, 3.9 nCPM)
- SNTG2: (cell type enhanced, 204.7 nCPM)
- ZNF835: (cell type enhanced, 7.7 nCPM)
- EML5 (EMAP like 5): (cell type enhanced, 575.6 nCPM)
- KCNN2: (cell type enhanced, 262.7 nCPM)
- PPP1R1C: (group enriched, 224.0 nCPM)
- TAGLN3: (cell type enhanced, 30.9 nCPM)
- BARHL2: (cell type enhanced, 3.9 nCPM)
- DPYSL2: (cell type enhanced, 367.0 nCPM)
- SPDYE11: (group enriched, 3.9 nCPM)
- RFPL1: (group enriched, 3.9 nCPM)
- OCM2: (cell type enriched, 7.7 nCPM)
- CADM2: (cell type enhanced, 1846.4 nCPM)
- ELAVL4: (cell type enhanced, 123.6 nCPM)
- ABCB9: (cell type enhanced, 100.4 nCPM)
- CELF4: (cell type enhanced, 177.7 nCPM)
- ADAM11: (cell type enhanced, 23.2 nCPM)
- TNMD (tenomodulin): (cell type enhanced, 3.9 nCPM)
- NDRG4: (cell type enhanced, 181.6 nCPM)
- NTNG2: (cell type enhanced, 46.4 nCPM)
- CPEB3: (cell type enhanced, 648.9 nCPM)
- LIN28B: (cell type enhanced, 119.7 nCPM)
- RD3L: (cell type enhanced, 7.7 nCPM)
- GLB1L3: (cell type enhanced, 30.9 nCPM)
- OR52E5: (cell type enhanced, 3.9 nCPM)
- MGAT5B (alpha-1,6-mannosylglycoprotein 6-beta-N-acetylglucosaminyltransferase B): (cell type enhanced, 19.3 nCPM)
- GRIA2: (cell type enhanced, 301.3 nCPM)
- NPIPA6: (cell type enhanced, 3.9 nCPM)
- TRHDE: (cell type enhanced, 247.2 nCPM)
- NUTM2G: (cell type enhanced, 7.7 nCPM)
- STMN3 (stathmin 3): (cell type enhanced, 69.5 nCPM)
- TMEM74B: (cell type enhanced, 27.0 nCPM)
- AKAP5: (cell type enhanced, 15.5 nCPM)
- FBXW10: (cell type enhanced, 7.7 nCPM)
- CABP1: (group enriched, 197.0 nCPM)
- NPRL3: (cell type enhanced, 177.7 nCPM)
- CNTNAP5: (cell type enhanced, 757.1 nCPM)
- LRFN5: (cell type enhanced, 614.2 nCPM)
- PPFIA4: (cell type enhanced, 50.2 nCPM)
- NPM2: (cell type enhanced, 46.4 nCPM)
- UNC13C: (cell type enhanced, 394.0 nCPM)
- GDPD1 (glycerophosphodiester phosphodiesterase domain containing 1): (cell type enhanced, 81.1 nCPM)
- TRIM46 (tripartite motif containing 46): (cell type enhanced, 15.5 nCPM)
- ANGPTL7: (cell type enhanced, 11.6 nCPM)
- PHYHIPL: (cell type enhanced, 332.2 nCPM)
- SOX5: (cell type enhanced, 1437.0 nCPM)
- PLPP7: (cell type enhanced, 38.6 nCPM)
- GOT1 (glutamic-oxaloacetic transaminase 1): (cell type enhanced, 239.5 nCPM)
- INPP5B: (cell type enhanced, 166.1 nCPM)
- ZPBP: (cell type enhanced, 170.0 nCPM)
- URGCP-MRPS24: (cell type enhanced, 3.9 nCPM)
- OR4D9: (cell type enriched, 3.9 nCPM)
- ABLIM2: (cell type enhanced, 212.5 nCPM)
- ABCD2: (cell type enhanced, 88.8 nCPM)
- RGS21 (regulator of G protein signaling 21): (cell type enhanced, 7.7 nCPM)
- CD8B2: (cell type enhanced, 3.9 nCPM)
- RAPGEF4: (cell type enhanced, 301.3 nCPM)
- GRID1: (cell type enhanced, 173.8 nCPM)
- GRIA3: (cell type enhanced, 216.3 nCPM)
- SCN1A: (cell type enhanced, 421.0 nCPM)
- SYP: (cell type enhanced, 119.7 nCPM)
- TBCE: (cell type enhanced, 3.9 nCPM); (cell type enhanced, 54.1 nCPM)
- PHACTR3: (cell type enhanced, 285.8 nCPM)
- SSC4D: (cell type enhanced, 19.3 nCPM)
- SYT14 (synaptotagmin 14): (cell type enhanced, 239.5 nCPM)
- MYT1L: (cell type enhanced, 679.8 nCPM)
- ISY1-RAB43: (cell type enhanced, 7.7 nCPM)
- CHRNA6 (cholinergic receptor nicotinic alpha 6 subunit): (cell type enhanced, 23.2 nCPM)
- IRGQ: (cell type enhanced, 7.7 nCPM)
- UCP1: (cell type enhanced, 3.9 nCPM)
- SV2A: (cell type enhanced, 42.5 nCPM)
- RBFOX3 (RNA binding fox-1 homolog 3): (group enriched, 498.3 nCPM)
- NFASC (neurofascin): (cell type enhanced, 173.8 nCPM)
- PCSK2: (cell type enhanced, 212.5 nCPM)
- B3GLCT: (cell type enhanced, 123.6 nCPM)
- PURG: (cell type enhanced, 46.4 nCPM)
- OR2T8: (cell type enhanced, 3.9 nCPM)
- CRY2: (cell type enhanced, 173.8 nCPM)
- PRMT8 (protein arginine methyltransferase 8): (cell type enhanced, 30.9 nCPM)
- LINGO2: (cell type enhanced, 803.5 nCPM)
- GLRA1: (cell type enhanced, 23.2 nCPM)
- LYG2: (cell type enhanced, 34.8 nCPM)
- JAKMIP3: (cell type enhanced, 30.9 nCPM)
- PEX5L: (cell type enhanced, 521.5 nCPM)
- SLC17A5: (cell type enhanced, 181.6 nCPM)
- SGCZ: (cell type enhanced, 776.4 nCPM)
